Organism: Sus scrofa
Source: Gene Ontology annotations
Aspect: biological process
Evidence codes: IEA electronic annotation

Genes annotated directly (2):
- ITGB3 (integrin subunit beta 3): involved in, IEA
- ITGAV (integrin subunit alpha V): involved in, IEA

Further genes annotated to more specific terms (7):
CES1, NR1H2, NR1H3, PPARA, TREM2, TTC39B, TTC39D

GO term: negative regulation of lipid storage
Any process that decreases the rate, frequency or extent of lipid storage. Lipid storage is the accumulation and maintenance in cells or tissues of lipids, compounds soluble in organic solvents but insoluble or sparingly soluble in aqueous solvents. Lipid reserves can be accumulated during early developmental stages for mobilization and utilization at later stages of development.
Identifier: GO:0010888
Parent terms: is a regulation of lipid storage; is a negative regulation of cellular process; is a negative regulation of lipid localization
Regulates: negatively regulates lipid storage
Child terms with annotated genes: negative regulation of cholesterol storage (7); negative regulation of triglyceride storage (1)
